Organism: Homo sapiens
Source: Harmonizome dataset HMDB Metabolites of Enzymes
Set type: metabolite
Association: protein-metabolite associations by manual literature curation
Measurement: association by literature curation

Genes (34):
APOA1 APOA4 APOA5 APOB APOC3 APOE CD36 CEL CES1 CETP CPT1A CPT1B CPT2 DGAT1 DGAT2 LIPA LIPC LIPE LIPF LIPG LPL MGLL MOGAT1 MOGAT2 MOGAT3
MTTP P4HB PLB1 PNLIP PNLIPRP1 PNLIPRP2 PNPLA3 PNPLA4 SLC27A1

Gene set: TG(20:0/22:5(4Z,7Z,10Z,13Z,16Z)/18:3(9Z,12Z,15Z))
Link: http://www.hmdb.ca/metabolites/HMDB46068
